Organism: Homo sapiens
Source: Enrichr library GTEx Tissues V8 2023
Set type: genes expressed above or below average in a tissue or tissue sample
Resource: https://gtexportal.org/home/

Up-regulated or higher (77):
- ADAP1 (ArfGAP with dual PH domains 1)
- ADARB2 (adenosine deaminase RNA specific B2 (inactive))
- ALDH7A1 (aldehyde dehydrogenase 7 family member A1)
- AMZ1 (archaelysin family metallopeptidase 1)
- BCAN (brevican)
- C1QL1 (complement C1q like 1)
- C1QL2 (complement C1q like 2)
- CAMK2N1 (calcium/calmodulin dependent protein kinase II inhibitor 1)
- CDH4 (cadherin 4)
- CERS1 (ceramide synthase 1)
- COPS9 (COP9 signalosome subunit 9)
- COX6A1 (cytochrome c oxidase subunit 6A1)
- CSPG5 (chondroitin sulfate proteoglycan 5)
- DCSTAMP (dendrocyte expressed seven transmembrane protein)
- DEAF1 (DEAF1 transcription factor)
- DLL3 (delta like canonical Notch ligand 3)
- DSCAM (DS cell adhesion molecule)
- ELFN2 (extracellular leucine rich repeat and fibronectin type III domain containing 2)
- ENHO (energy homeostasis associated)
- ETNPPL (ethanolamine-phosphate phospho-lyase)
- FAM107A (family with sequence similarity 107 member A)
- FAM181B (family with sequence similarity 181 member B)
- FBXO2 (F-box protein 2)
- FXYD7 (FXYD domain containing ion transport regulator 7)
- HIPK2 (homeodomain interacting protein kinase 2)
- HMX1 (H6 family homeobox 1)
- HSD11B1L (hydroxysteroid 11-beta dehydrogenase 1 like)
- KCNG4 (potassium voltage-gated channel modifier subfamily G member 4)
- KCNIP1 (potassium voltage-gated channel interacting protein 1)
- KCNK4 (potassium two pore domain channel subfamily K member 4)
- KCNN1 (potassium calcium-activated channel subfamily N member 1)
- KLRC2 (killer cell lectin like receptor C2)
- KLRC3 (killer cell lectin like receptor C3)
- LHFPL3 (LHFPL tetraspan subfamily member 3)
- LHX2 (LIM homeobox 2)
- LY6H (lymphocyte antigen 6 family member H)
- MAPK8IP2 (mitogen-activated protein kinase 8 interacting protein 2)
- MEIS3 (Meis homeobox 3)
- MT3 (metallothionein 3)
- MYRIP (myosin VIIA and Rab interacting protein)
- NANOS3 (nanos C2HC-type zinc finger 3)
- NCS1 (neuronal calcium sensor 1)
- NKAIN4 (sodium/potassium transporting ATPase interacting 4)
- NPAS3 (neuronal PAS domain protein 3)
- OCM (oncomodulin)
- OLIG1 (oligodendrocyte transcription factor 1)
- OLIG2 (oligodendrocyte transcription factor 2)
- OPALIN (oligodendrocytic myelin paranodal and inner loop protein)
- PALM (paralemmin)
- PCDH15 (protocadherin related 15)
- PHACTR3 (phosphatase and actin regulator 3)
- PLPPR1 (phospholipid phosphatase related 1)
- PRR18 (proline rich 18)
- PTPRZ1 (protein tyrosine phosphatase receptor type Z1)
- RAPGEF4 (Rap guanine nucleotide exchange factor 4)
- RASL10A (RAS like family 10 member A)
- ROM1 (retinal outer segment membrane protein 1)
- RTP5 (receptor transporter protein 5 (putative))
- SAPCD2 (suppressor APC domain containing 2)
- SCD5 (stearoyl-CoA desaturase 5)
- SHTN1 (shootin 1)
- SLC25A18 (solute carrier family 25 member 18)
- SLC38A8 (solute carrier family 38 member 8)
- SLCO1A2 (solute carrier organic anion transporter family member 1A2)
- SOX8 (SRY-box transcription factor 8)
- STMN4 (stathmin 4)
- STON2 (stonin 2)
- SYTL5 (synaptotagmin like 5)
- TFAP2D (transcription factor AP-2 delta)
- TFPT (TCF3 fusion partner)
- TMEM160 (transmembrane protein 160)
- TNR (tenascin R)
- TSC22D4 (TSC22 domain family member 4)
- TSPOAP1 (TSPO associated protein 1)
- TTC9B (tetratricopeptide repeat domain 9B)
- ZBTB8B (zinc finger and BTB domain containing 8B)
- ZNF713 (zinc finger protein 713)

Set: Brain - Amygdala Male 70-79
